GO term: positive regulation of chromosome separation
Species: Homo sapiens
Database: Gene Ontology annotations
Description: Any process that activates or increases the frequency, rate or extent of chromosome separation.
Identifier: GO:1905820
Synonyms: up regulation of chromosome separation; up-regulation of chromosome separation; upregulation of chromosome separation
Parent terms: is a positive regulation of cell cycle process; is a regulation of chromosome separation
Regulates: positively regulates chromosome separation
Child terms with annotated genes: positive regulation of mitotic sister chromatid separation (22); positive regulation of meiotic chromosome separation (1)
Aspect: biological process
Evidence codes: IDA direct assay; IEA electronic annotation; IMP mutant phenotype

Genes annotated directly (2):
- PLSCR1 (phospholipid scramblase 1): involved in, IDA PMID:27206388
- NUMA1 (nuclear mitotic apparatus protein 1): involved in, IMP PMID:23921553

Genes annotated directly: involved in, IEA (5):
NCAPG, NCAPG2, NCAPH, SMC2, SMC4

Further genes annotated to more specific terms (23):
- ANAPC11 (anaphase promoting complex subunit 11)
- ANAPC5 (anaphase promoting complex subunit 5)
- ANAPC7 (anaphase promoting complex subunit 7)
- AURKB (aurora kinase B)
- BIRC5 (baculoviral IAP repeat containing 5)
- CDC16 (cell division cycle 16)
- CDC20 (cell division cycle 20)
- CDC23 (cell division cycle 23)
- CDCA8 (cell division cycle associated 8)
- CUL3 (cullin 3)
- DLGAP5 (DLG associated protein 5)
- ESPL1 (extra spindle pole bodies like 1, separase)
- INCENP (inner centromere protein)
- MAD1L1 (mitotic arrest deficient 1 like 1)
- MAD2L1BP (MAD2L1 binding protein)
- MAPK15 (mitogen-activated protein kinase 15)
- NSMCE2 (NSE2 SUMO ligase component of SMC5/6 complex)
- PLK1 (polo like kinase 1)
- PRAP1 (proline rich acidic protein 1)
- RB1 (RB transcriptional corepressor 1)
- SKA1 (spindle and kinetochore associated complex subunit 1)
- SKA3 (spindle and kinetochore associated complex subunit 3)
- UBE2C (ubiquitin conjugating enzyme E2 C)
